Klinefelter syndrome
Homo sapiens, Enrichr library Rare Diseases AutoRIF ARCHS4 Predictions

Set type: genes associated with a disease
Resource: https://amp.pharm.mssm.edu/geneshot/

Genes (200):
ABTB2, AC004381.6, ACOX2, ACSM2A, ACSM2B, ACSM5, ACVR1B, ADH6, ADIPOR2, AFM, AGPAT3, ALB, ALDH2, ALDH3A2, ALDH4A1, AMDHD1, ANG, ANGPTL3, AOX1, APOA5, APOC1, APOC3, APOC4-APOC2, ARHGEF10L, ARHGEF11,
ATF5, ATN1, ATRN, ATXN2L, C2, C2orf72, C3P1, C4A, C4B, C4BPA, C5, C6, C8A, C8B, C9, CDC42BPB, CFB, CHMP4B, CIC, CMTR1, CPB2, CPN1, CTSF, CYFIP1, CYP2C8,
CYP2C9, CYP2E1, CYP4A11, CYP4F2, DAB2IP, DCAF4L1, DCAF4L2, DMRTB1, DMRTC2, DOT1L, DVL3, ELK1, EPHX1, ERF, F2, F9, FGA, FGB, FGG, FGL1, FLVCR2, FMO5, FNIP2, FTCD, GAA,
GAK, GATA4, GATM, GCKR, GJB1, GLUD1, GRINA, GSTA1, GYS2, H6PD, HDAC6, HERC2, HERC5, HGD, HIRA, HORMAD2, HPR, HPX, HS6ST1, HSD11B1, HTT, HUWE1, INHBB, INPP5J, INSIG1,
ITIH1, ITIH4, ITPKC, KCNJ16, KCNQ1, KIAA1671, KIF13B, KIFC3, KNG1, LRP5, LSS, MAEL, MAT1A, MBL2, MINK1, MMP15, MOV10, MST1, MST1L, MST1P2, MTARC2, MTND4P20, NAGLU, NCOR2, NFE2L2,
NPC1, NPLOC4, NR1H4, NR5A1, NUCB1, NUMA1, OBSL1, ORM1, ORM2, OSBP, PAH, PC, PCSK6, PCYT2, PDE8A, PFKFB3, PHF8, PHKA2, PI4K2B, PLD1, PLEKHH1, PLEKHM2, PLG, PLGLB2, PLXNB2,
POR, PPFIBP2, PPP6R2, PRRC2A, RAD51AP2, REEP6, SBF1, SCARB1, SEC16A, SEC16B, SELENOP, SERPINA5, SHMT1, SLC22A1, SLC25A31, SLC25A47, SLC2A2, SLC38A3, SLC47A1, SLC4A2, SLCO1B1, SLCO2B1, SMC1B, SPATA22, SPO11,
SPSB1, SPTBN1, SRCAP, SREBF2, SUPT6H, TAOK2, TAT, TBC1D9B, TDRD10, TDRD9, TJP2, TMEM63B, TMT1A, TPCN1, TRIP12, TSKU, UBR4, UGT1A3, UGT2B7, VNN1, VTN, ZC3H7B, ZCWPW1, ZNRF2, ZSWIM8
